# protein domain specific binding

Organism: Mus musculus
Source: Gene Ontology annotations
Aspect: molecular function
Further genes annotated only to more specific terms: 469
Evidence codes: IDA direct assay; IEA electronic annotation; IPI physical interaction; ISO sequence orthology; ISS sequence or structural similarity

Binding to a specific domain of a protein.

Genes annotated directly (72):
- 1700009N14Rik (RIKEN cDNA 1700009N14 gene): enables, IPI with Kndc1 (occurs in cerebellum; has input Kndc1) PMID:17984326
- Abl1 (Abl proto-oncogene 1, non-receptor tyrosine kinase): enables, IPI with Sh3bp1 (has input Sh3bp1) PMID:8438166; IPI with Fmn1 (has input Fmn1) PMID:8438166; IPI with PR:Q06649 (has input PR:Q06649) PMID:8438166
- Aida (axin interactor, dorsalization associated): enables, IPI with Axin1 (has input Axin1) PMID:17681137
- Ajap1 (adherens junction associated protein 1): enables, IDA PMID:30902970
- Angel1 (angel homolog 1): enables, ISS; IEA; ISO
- Ap2a2 (adaptor-related protein complex 2, alpha 2 subunit): enables, IPI with UniProtKB:A7Z073 PMID:12732633
- App (amyloid beta precursor protein): enables, IDA PMID:30902970
- Axin1 (axin 1): enables, IPI with Dvl2 (has input Dvl2) PMID:15579909; IPI with Aida (has input Aida) PMID:17681137; ISO
- Cabyr (calcium binding tyrosine phosphorylation regulated): enables, IPI with Akap3 PMID:20731842; IPI with Akap4 PMID:20731842
- Cacybp (calcyclin binding protein): enables, IPI with UniProtKB:P63208 PMID:15996101
- Cdh1 (cadherin 1): enables, IPI with Ctnnd1 (has input Ctnnd1) PMID:18794329
- Crebbp (CREB binding protein): enables, IPI with UniProtKB:F5HF68 PMID:11583620; IPI with UniProtKB:P15036 PMID:11583620; IPI with UniProtKB:Q14653 PMID:11583620; IPI with UniProtKB:Q15596 PMID:11583620; 1 more
- Ctnnd1 (catenin delta 1): enables, IPI with Cdh1 (has input Cdh1) PMID:18794329; IPI with Epb41l5 (has input Epb41l5) PMID:18794329
- Dbnl (drebrin-like): enables, IDA PMID:9630982
- Dixdc1 (DIX domain containing 1): enables, IPI with Axin1 (has input Axin1) PMID:15579909
- Dvl2 (dishevelled segment polarity protein 2): enables, IPI with Axin1 (has input Axin1) PMID:15579909
- Dynll1 (dynein light chain LC8-type 1): enables, IPI with UniProtKB:P26367 PMID:16098226
- Ehd2 (EH-domain containing 2): enables, IDA PMID:14676205
- Epb41l5 (erythrocyte membrane protein band 4.1 like 5): enables, IPI with Ctnnd1 (has input Ctnnd1) PMID:18794329
- Faf1 (Fas-associated factor 1): enables, IPI with Fas (has input Fas) PMID:8524870
- Grb2 (growth factor receptor bound protein 2): enables, IPI with PR:Q06649 (has input PR:Q06649) PMID:8438166; ISO; IEA
- Hmgb2 (high mobility group box 2): enables, IPI with Pou2f2 (has input Pou2f2) PMID:7720710
- Homer3 (homer scaffolding protein 3): enables, IPI with Pax6 (has input Pax6) PMID:16098226
- Id3 (inhibitor of DNA binding 3): enables, IDA PMID:2000388
- Ifih1 (interferon induced with helicase C domain 1): enables, IEA; ISO (has input Trim65) PMID:28031478
- Igbp1 (immunoglobulin (CD79A) binding protein 1): enables, IDA PMID:11806752
- Itpr1 (inositol 1,4,5-trisphosphate receptor 1): enables, IPI with Cntnap2 (part of cell morphogenesis; occurs in synapse) PMID:32675284
- Klf1 (Kruppel-like transcription factor 1 (erythroid)): enables, IPI with UniProtKB:Q16594 PMID:19251649
- Lamp1 (lysosomal-associated membrane protein 1): enables, IPI with UniProtKB:Q9NP78 PMID:22641697
- Lamp2 (lysosomal-associated membrane protein 2): enables, IPI with UniProtKB:Q9NP78 PMID:22641697
- Mpp7 (membrane protein, palmitoylated 7 (MAGUK p55 subfamily member 7)): enables, ISS; ISO
- Myh9 (myosin, heavy polypeptide 9, non-muscle): enables, IPI with UniProtKB:P06396 PMID:23325791; IEA; ISO
- Myo7a (myosin VIIA): enables, IPI with Shroom2 (has input Shroom2) PMID:17666436
- Nck1 (non-catalytic region of tyrosine kinase adaptor protein 1): enables, IPI with PR:Q06649 (has input PR:Q06649) PMID:8438166
- Ncor1 (nuclear receptor co-repressor 1): enables, IPI with Sirt1 PMID:15175761; ISO
- Nfe2l1 (nuclear factor, erythroid derived 2,-like 1): enables, IPI with Keap1 PMID:16581765
- Pcgf6 (polycomb group ring finger 6): enables, ISO PMID:12167161
- Pianp (PILR alpha associated neural protein): enables, IDA PMID:30902970
- Pick1 (protein interacting with C kinase 1): enables, IEA; ISS; ISO
- Plxnb3 (plexin B3): enables, ISS; IEA; ISO
- Pou2f2 (POU domain, class 2, transcription factor 2): enables, IPI with Hmgb2 (has input Hmgb2) PMID:7720710
- Prkaca (protein kinase, cAMP dependent, catalytic, alpha): enables, IPI with Pkia PMID:1862342
- Rap2b (RAP2B, member of RAS oncogene family): enables, IPI with Rufy3 (has input Rufy3) PMID:16928684
- Rdx (radixin): enables, IPI with UniProtKB:O95398 PMID:21047789
- Runx2 (runt related transcription factor 2): enables, IPI with Twist1 (has input Twist1) PMID:15030764; IPI with Twist2 (has input Twist2) PMID:15030764
- Shc4 (SHC (Src homology 2 domain containing) family, member 4): enables, IPI with Musk (has input Musk) PMID:17452444
- Shroom2 (shroom family member 2): enables, IPI with Tjp1 (has input Tjp1) PMID:17666436; IPI with Myo7a (has input Myo7a) PMID:17666436
- Sirt1 (sirtuin 1): enables, IPI with UniProtKB:Q60974 PMID:15175761
- Ski (ski proto-oncogene): enables, ISS; ISO; IEA
- Sorbs2 (sorbin and SH3 domain containing 2): enables, IPI with Eef1a1 (has input Eef1a1) PMID:21689717
- Src (src proto-oncogene, non-receptor tyrosine kinase): enables, IPI with PR:Q06649 (has input PR:Q06649) PMID:8438166
- Stmn3 (stathmin-like 3): enables, IPI with Rasgrf1 PMID:17135267
- Stx18 (syntaxin 18): enables, IPI with UniProtKB:P03109 PMID:17475643
- Tacc1 (transforming, acidic coiled-coil containing protein 1): enables, IPI with Cep120 (has input Cep120) PMID:17920017; IEA
- Tacc2 (transforming, acidic coiled-coil containing protein 2): enables, IPI with Cep120 (has input Cep120) PMID:17920017; IEA
- Tacc3 (transforming, acidic coiled-coil containing protein 3): enables, IPI with Cep120 (has input Cep120) PMID:17920017; IEA
- Tjp1 (tight junction protein 1): enables, IPI with Shroom2 (has input Shroom2) PMID:17666436
- Trim11 (tripartite motif-containing 11): enables, IPI with Pax6 (has input Pax6) PMID:16098226
- Trim65 (tripartite motif-containing 65): enables, IEA; ISO PMID:28031478
- Twist1 (twist basic helix-loop-helix transcription factor 1): enables, IPI with Runx2 (has input Runx2) PMID:15030764
- Twist2 (twist basic helix-loop-helix transcription factor 2): enables, IPI with Runx2 (has input Runx2) PMID:15030764
- Vrk2 (vaccinia related kinase 2): enables, IEA; ISO PMID:22572157
- Wnt1 (WNT family member 1): enables, IPI with Ryk PMID:15454084
- Wnt3 (WNT family member 3): enables, IPI with Ryk PMID:19000841
- Wnt3a (WNT family member 3A): enables, IPI with Ryk PMID:15454084
- Wnt5a (WNT family member 5A): enables, IPI with Ryk PMID:16723543
- Ywhab (tyrosine 3-monooxygenase/tryptophan 5-monooxygenase activation protein, beta polypeptide): enables, IDA PMID:12446771; IEA; ISO
- Ywhae (tyrosine 3-monooxygenase/tryptophan 5-monooxygenase activation protein, epsilon polypeptide): enables, IDA PMID:12446771
- Ywhag (tyrosine 3-monooxygenase/tryptophan 5-monooxygenase activation protein, gamma polypeptide): enables, IDA PMID:12446771
- Ywhah (tyrosine 3-monooxygenase/tryptophan 5-monooxygenase activation protein, eta polypeptide): enables, IDA PMID:12446771
- Ywhaq (tyrosine 3-monooxygenase/tryptophan 5-monooxygenase activation protein theta): enables, IDA PMID:12446771
- Ywhaz (tyrosine 3-monooxygenase/tryptophan 5-monooxygenase activation protein, zeta polypeptide): enables, IDA PMID:12176995

Genes annotated directly: enables, ISO (123):
Dnmt1, Srcin1, Nphs1, Mtor, Drd3, Gja1, Trim9, Map1lc3b, Ppp2ca, Nfasc, Oprm1, Ubqln1, Rassf9, Slc34a2, Zmynd8, Dicer1, Ikzf1, Snap25, Nherf1, Akap7, Arr3, Odf1, Itgb1, Rhoa, Rbmx,
Insc, Cabp1, Trps1, Kcnn2, Cebpa, Homer2, Ogt, Itga3, Cacnb1, Rgs6, Cd40, Dlg3, Caskin1, Ipcef1, Gabrr3, Stxbp1, Ppp1r9a, Sp100, Pakap, Arhgef4, L1cam, Arrb2, Atp1a1, Cbx3, Dffb,
Nlrp1b, Ddc, Hnrnpk, Ran, Vps11, Capg, Cabin1, Gnas, Skil, Scaf8, Unc13a, Ilk, Whrn, Nolc1, Mlf1, Tgm2, Mecp2, Ncoa6, Gria1, Gab2, Actn1, Hnrnpm, Nlrp1a, Dlgap1, Gnai3,
Zbtb16, Hap1, Dlgap4, Tuba1a, Dlgap2, Akap5, Spn, Rxra, Fmr1, Ptpn11, Th, Apobec1, Irs1, Dffa, Bmp2, Ubr5, Gm7324, Hnrnpc, Tfdp2, Rbmxl1, Dlgap3, Cacna1c, St13, Pias2, Pik3r1,
Cacnb2, Syp, Stx1b, Tra2b, Ssx2ip, Abcc2, Hnf4a, Rfc1, Plg, Ppp1r2, Cldn7, Phrf1, Prkar2a, Tjp2, Bcar1, Rims2, Snca, Csprs, Rab6a, Nf2, Senp2, Cpe, Tdg

Genes annotated directly: enables, IEA; ISO (103):
Acsl3, Actn2, Ap4m1, Arf1, Arl1, Atn1, Basp1, Bhlhe40, Casp2, Ccna2, Cdk2, Cep250, Cep68, Chek1, Chmp1a, Chmp1b, Chmp2a, Chmp2b, Cited2, Cnot1, Cnot9, Cntln, Cntrob, Cpap, Crb3,
Csnk2b, Ctbp1, Ddx6, E2f4, Efs, Esrra, Ets2, Etv6, Foxa1, Foxh1, Gpsm2, Gtf2f1, Gusb, Hgs, Hif1a, Hnrnpa1, Hoxb1, Hspa5, Ica1, Ikbkg, Ikzf4, Ikzf5, Il1b, Iqgap1, Irf3,
Ist1, Kcnab1, Khdrbs1, Khdrbs3, Kpnb1, Lin7b, Lin7c, Map3k5, Mbd2, Mdm2, Mitd1, Mrpl17, Mrps31, Myo1d, Ncoa2, Nedd4, Nfe2l2, Nr0b1, Nr0b2, Numa1, Ocln, Osbp, Pals1, Pkd1, Plaur,
Plxnd1, Ppp3r1, Prkar1a, Prkdc, Rab27b, Rabep1, Rapgef3, Rara, Rcc2, Rnf41, Scn5a, Skp1, Srp68, Srsf7, Srsf9, Stambp, Tada3, Tfdp1, Thra, Tnni3, Top1, Vapa, Vcp, Vim, Wars1,
Xpa, Zfp521, Zfyve9

Genes annotated directly: enables, ISO; IEA (29):
Ar, Calm1, Calm2, Calm3, Crk, Ddx20, Ezr, Gabrr1, Gabrr2, Gckr, Hax1, Hpcal4, Insr, Irs2, Nde1, Nefl, Pias1, Ppara, Ppp1cc, Prkar2b, Rab27a, Scaf1, Scamp1, Strn, Strn4,
Syk, Trp63, Tubb5, Xpo1

Genes annotated directly: enables, IEA (8):
- Arfip1 (ARF interacting protein 1)
- Arfip2 (ARF interacting protein 2)
- Enah (ENAH actin regulator)
- Foxa2 (forkhead box A2)
- Foxa3 (forkhead box A3)
- Ica1l (islet cell autoantigen 1-like)
- Kctd13 (potassium channel tetramerisation domain containing 13)
- M6pr (mannose-6-phosphate receptor, cation dependent)

Identifier: GO:0019904
Synonyms: protein domain-specific binding
Parent terms: is a protein binding
Child terms with annotated genes: SH3 domain binding (89); PDZ domain binding (126); LIM domain binding (8); LRR domain binding (22); TPR domain binding (9); POZ domain binding (5); NACHT domain binding (1); Pyrin domain binding (2); SAM domain binding (3); GBD domain binding (2); FFAT motif binding (3); MH2 domain binding (2); MH1 domain binding (1); Krueppel-associated box domain binding (3); death effector domain binding (3); GAF domain binding (2); kringle domain binding (1); SH2 domain binding (47); PH domain binding (9); HLH domain binding (4); zf-TRAF domain binding (1); AF-2 domain binding (3); AF-1 domain binding (1); DNA binding domain binding (5); LBD domain binding (7); WW domain binding (26); CARD domain binding (13); RS domain binding (6); BH domain binding (18); CH domain binding (1); PTB domain binding (4); C3HC4-type RING finger domain binding (5); armadillo repeat domain binding (9); titin Z domain binding (2); chromo shadow domain binding (7); death domain binding (11); C2H2 zinc finger domain binding (16); POU domain binding (6); FHA domain binding (1); TIR domain binding (2); SET domain binding (1); ankyrin repeat binding (7); RING-like zinc finger domain binding (3); HMG box domain binding (22); WD40-repeat domain binding (8); MIT domain binding (3); L27 domain binding (3); DH domain binding (1); MADS box domain binding (1); disordered domain specific binding (36); EH domain binding (2); F-box domain binding (3)
